Complement receptor type 2 (CD21)
Therapeutic Target Database, clinical trial target

Gene: CR2
Synonyms: EpsteinBarr virus receptor; Epstein-Barr virus receptor; EBV receptor; Cr2; Complement C3d receptor; C3DR
Function: Participates in B lymphocytes activation. Receptor for complement C3, for the Epstein-Barr virus on human B-cells and T-cells and for HNRNPU.

Drugs by highest clinical status
Phase 1: TT-30 (modulator)
